Set: zeta
Organism: Homo sapiens
Source: Harmonizome dataset GeneRIF Biological Term Annotations
Set type: biological term
Association: gene-biological term associations from literature-supported statements describing functions of genes
Measurement: association by literature curation

Genes (97):
- YWHAQ (tyrosine 3-monooxygenase/tryptophan 5-monooxygenase activation protein theta)
- AGK (acylglycerol kinase)
- PRG2 (proteoglycan 2, pro eosinophil major basic protein)
- PAK1 (p21 (RAC1) activated kinase 1)
- BCHE (butyrylcholinesterase)
- REV3L (REV3 like, DNA directed polymerase zeta catalytic subunit)
- HSPB6 (heat shock protein family B (small) member 6)
- BTK (Bruton tyrosine kinase)
- NCOA3 (nuclear receptor coactivator 3)
- SNX27 (sorting nexin 27)
- KLC1 (kinesin light chain 1)
- HBZ (hemoglobin subunit zeta)
- NFKBIZ (NFKB inhibitor zeta)
- GSTZ1 (glutathione S-transferase zeta 1)
- YWHAB (tyrosine 3-monooxygenase/tryptophan 5-monooxygenase activation protein beta)
- PRKCB (protein kinase C beta)
- PRKCH (protein kinase C eta)
- ICAM1 (intercellular adhesion molecule 1)
- DLG4 (discs large MAGUK scaffold protein 4)
- WWC1 (WW and C2 domain containing 1)
- PSMA5 (proteasome 20S subunit alpha 5)
- TOP2B (DNA topoisomerase II beta)
- MAPK14 (mitogen-activated protein kinase 14)
- HIF1AN (hypoxia inducible factor 1 subunit alpha inhibitor)
- MAPK1 (mitogen-activated protein kinase 1)
- CD247 (CD247 molecule)
- POLD1 (DNA polymerase delta 1, catalytic subunit)
- DGKE (diacylglycerol kinase epsilon)
- MSH2 (mutS homolog 2)
- CXCL8 (C-X-C motif chemokine ligand 8)
- PLCZ1 (phospholipase C zeta 1)
- CFL1 (cofilin 1)
- POLI (DNA polymerase iota)
- USP5 (ubiquitin specific peptidase 5)
- ATG9A (autophagy related 9A)
- GSK3B (glycogen synthase kinase 3 beta)
- CDKN1A (cyclin dependent kinase inhibitor 1A)
- PI4K2B (phosphatidylinositol 4-kinase type 2 beta)
- CCL20 (C-C motif chemokine ligand 20)
- TSC2 (TSC complex subunit 2)
- NR1H4 (nuclear receptor subfamily 1 group H member 4)
- IRS2 (insulin receptor substrate 2)
- PRNP (prion protein (Kanno blood group))
- DGKZ (diacylglycerol kinase zeta)
- CSF1R (colony stimulating factor 1 receptor)
- ATP8B1 (ATPase phospholipid transporting 8B1)
- PDE4B (phosphodiesterase 4B)
- MYH9 (myosin heavy chain 9)
- PTPRZ1 (protein tyrosine phosphatase receptor type Z1)
- LIMK1 (LIM domain kinase 1)
- CEBPB (CCAAT enhancer binding protein beta)
- STXBP3 (syntaxin binding protein 3)
- SIGMAR1 (sigma receptor chaperone 1)
- REV1 (REV1 DNA directed polymerase)
- CD3D (CD3 delta subunit of T-cell receptor complex)
- ZAP70 (zeta chain of T cell receptor associated protein kinase 70)
- NTRK2 (neurotrophic receptor tyrosine kinase 2)
- BCL10 (BCL10 immune signaling adaptor)
- BAX (BCL2 associated X, apoptosis regulator)
- MAPT (microtubule associated protein tau)
- LCN2 (lipocalin 2)
- MMP9 (matrix metallopeptidase 9)
- SCOC (short coiled-coil protein)
- ITGB2 (integrin subunit beta 2)
- RBPJ (recombination signal binding protein for immunoglobulin kappa J region)
- FOXO4 (forkhead box O4)
- PRKCZ (protein kinase C zeta)
- CFL2 (cofilin 2)
- YWHAG (tyrosine 3-monooxygenase/tryptophan 5-monooxygenase activation protein gamma)
- CXCL12 (C-X-C motif chemokine ligand 12)
- POLE (DNA polymerase epsilon, catalytic subunit)
- ITGAM (integrin subunit alpha M)
- FEZ1 (fasciculation and elongation protein zeta 1)
- CD3E (CD3 epsilon subunit of T-cell receptor complex)
- PRKCI (protein kinase C iota)
- IL34 (interleukin 34)
- DDIT3 (DNA damage inducible transcript 3)
- AKT1 (AKT serine/threonine kinase 1)
- PIK3CG (phosphatidylinositol-4,5-bisphosphate 3-kinase catalytic subunit gamma)
- PTPN3 (protein tyrosine phosphatase non-receptor type 3)
- MYH10 (myosin heavy chain 10)
- DGKA (diacylglycerol kinase alpha)
- IL2 (interleukin 2)
- TP53 (tumor protein p53)
- PRKCE (protein kinase C epsilon)
- CD3G (CD3 gamma subunit of T-cell receptor complex)
- POLH (DNA polymerase eta)
- CYP24A1 (cytochrome P450 family 24 subfamily A member 1)
- YWHAZ (tyrosine 3-monooxygenase/tryptophan 5-monooxygenase activation protein zeta)
- MSH6 (mutS homolog 6)
- MAPK3 (mitogen-activated protein kinase 3)
- PRKCA (protein kinase C alpha)
- CUX1 (cut like homeobox 1)
- CEBPZ (CCAAT enhancer binding protein zeta)
- YWHAE (tyrosine 3-monooxygenase/tryptophan 5-monooxygenase activation protein epsilon)
- SELP (selectin P)
- PRKCD (protein kinase C delta)
